Disease: hyperglycemia
Species: Xenopus tropicalis
Database: Alliance of Genome Resources disease annotations
Description: Abnormally high BLOOD GLUCOSE level.
Identifier: DOID:4195
Synonyms: Hyperglycemias; Postprandial Hyperglycemia; Postprandial Hyperglycemias
Parent terms: is a glucose metabolism disease
Child terms with annotated genes: glucose intolerance (15)
Evidence codes: IEA electronic annotation

Associated genes (62):
- akr1b1 (aldo-keto reductase family 1, member B1 (aldose reductase)): marker via orthology, IEA based on Akr1b1 (Rno)
- itgad (integrin subunit alpha D): marker via orthology, IEA based on ITGAM (Hsa)
- LOC105946938 (interleukin-1 beta-like): marker via orthology, IEA based on Il1b (Rno)
- ldha (lactate dehydrogenase A): marker via orthology, IEA based on Ldha (Rno)
- ptch1 (patched 1): marker via orthology, IEA based on PTCH1 (Hsa)
- hk3 (hexokinase 3): implicated via orthology, IEA based on GLK1 (Sce)
- mdh2 (malate dehydrogenase 2): implicated via orthology, IEA based on mdh-2 (Cel)
- f7 (coagulation factor 7 (serum prothrombin conversion accelerator)): marker via orthology, IEA based on F7 (Hsa)
- ada (adenosine deaminase): marker via orthology, IEA based on Ada (Rno)
- pklr (pyruvate kinase L/R): marker via orthology, IEA based on Pklr (Rno)
- hkdc1 (hexokinase domain containing 1): implicated via orthology, IEA based on GLK1 (Sce)
- prkcb (protein kinase C beta): implicated via orthology, IEA based on Prkcb (Rno)
- cbl (Cbl proto-oncogene, E3 ubiquitin protein ligase): marker via orthology, IEA based on Cbl (Rno)
- hk1 (hexokinase 1): implicated via orthology, IEA based on GLK1 (Sce)
- pcsk1 (proprotein convertase subtilisin/kexin type 1): marker via orthology, IEA based on Pcsk1 (Rno)
- cyp11a1 (cytochrome P450 family 11 subfamily A member 1): marker via orthology, IEA based on Cyp11a1 (Rno)
- mmp9.2 (matrix metallopeptidase 9 gene 2): marker via orthology, IEA based on Mmp9 (Rno)
- glp1r (glucagon like peptide 1 receptor): implicated via orthology, IEA based on Glp1r (Rno)
- avp (arginine vasopressin): implicated via orthology, IEA based on Avp (Rno)
- prkcz (protein kinase C zeta): implicated via orthology, IEA based on Prkcz (Rno)
- glrx5 (glutaredoxin 5): implicated via orthology, IEA based on GLRX5 (Hsa)
- hcrtr2 (hypocretin (orexin) receptor 2): marker via orthology, IEA based on Hcrtr2 (Rno)
- cycs (cytochrome c, somatic): implicated via orthology, IEA based on CYC1 (Sce)
- hspg2 (heparan sulfate proteoglycan 2): marker via orthology, IEA based on HSPG2 (Hsa)
- hcrt (hypocretin (orexin) neuropeptide precursor): marker via orthology, IEA based on Hcrt (Rno)
- prnp (prion protein): implicated via orthology, IEA based on Prnp (Rno)
- f2 (coagulation factor II, thrombin): marker via orthology, IEA based on F2 (Hsa)
- ada.2 (adenosine deaminase, gene 2): marker via orthology, IEA based on Ada (Rno)
- il1b (interleukin 1 beta): marker via orthology, IEA based on Il1b (Rno)
- gpx1 (glutathione peroxidase 1): implicated via orthology, IEA based on GPX1 (Hsa)
- LOC101735096 (integrin alpha-D): marker via orthology, IEA based on ITGAM (Hsa)
- gck (glucokinase (hexokinase 4)): implicated via orthology, IEA based on GLK1 (Sce)
- LOC100494743 (intercellular adhesion molecule 5): marker via orthology, IEA based on Icam1 (Rno)
- hkdc1l (hexokinase domain containing 1 like): implicated via orthology, IEA based on GLK1 (Sce)
- gip (gastric inhibitory polypeptide): marker via orthology, IEA based on GIP (Hsa)
- il6 (interleukin 6): marker via orthology, IEA based on IL6 (Hsa)
- tf (transferrin): implicated via orthology, IEA based on TF (Hsa)
- neurod1 (neuronal differentiation 1): implicated via orthology, IEA based on NEUROD1 (Hsa)
- pon2 (paraoxonase 2): implicated via orthology, IEA based on PON1 (Hsa)
- hspd1 (heat shock protein family D (Hsp60) member 1): marker via orthology, IEA based on Hspd1 (Rno)
- itgav (integrin subunit alpha V): marker via orthology, IEA based on ITGAV (Hsa)
- LOC108644500 (intercellular adhesion molecule 3): marker via orthology, IEA based on Icam1 (Rno)
- drd1 (dopamine receptor D1): marker via orthology, IEA based on Drd1 (Rno)
- ppargc1a (PPARG coactivator 1 alpha): marker via orthology, IEA based on Ppargc1a (Rno)
- lepr (leptin receptor): implicated via orthology, IEA based on Lepr (Rno)
- adipor1 (adiponectin receptor 1): marker via orthology, IEA based on Adipor1 (Rno)
- pla2g4a (phospholipase A2 group IVA): implicated via orthology, IEA based on Pla2g4a (Rno)
- htr2a (5-hydroxytryptamine (serotonin) receptor 2A, G protein-coupled): implicated via orthology, IEA based on Htr2a (Rno)
- pdx1 (pancreatic and duodenal homeobox 1): implicated via orthology, IEA based on PDX1 (Hsa), pdx1 (Dre) | marker via orthology, IEA based on Pdx1 (Rno)
- dock8 (dedicator of cytokinesis 8): implicated via orthology, IEA based on Dock8 (Rno)
- sdc1 (syndecan 1): marker via orthology, IEA based on SDC1 (Hsa)
- cyct (cytochrome c, testis): implicated via orthology, IEA based on CYC1 (Sce)
- tshb (thyroid stimulating hormone beta): marker via orthology, IEA based on TSHB (Hsa)
- LOC100494903 (intercellular adhesion molecule 5): marker via orthology, IEA based on Icam1 (Rno)
- epas1 (endothelial PAS domain protein 1): marker via orthology, IEA based on Epas1 (Rno)
- adrb1 (adrenoceptor beta 1): marker via orthology, IEA based on Adrb1 (Rno)
- cntf (ciliary neurotrophic factor): marker via orthology, IEA based on Cntf (Rno)
- hrh3 (histamine receptor H3): implicated via orthology, IEA based on Hrh3 (Rno)
- sod1 (superoxide dismutase 1): implicated via orthology, IEA based on SOD1 (Hsa)
- gipr (gastric inhibitory polypeptide receptor): marker via orthology, IEA based on Gipr (Rno)
- sbf1 (SET binding factor 1): implicated via orthology, IEA based on Sbf1 (Rno)
- LOC116407803 (integrin alpha-M-like): marker via orthology, IEA based on ITGAM (Hsa)

Further genes annotated to more specific terms (11):
- adipor2 (adiponectin receptor 2)
- ccl5 (chemokine (C-C motif) ligand 5)
- coq2 (coenzyme Q2 4-hydroxybenzoate polyprenyltransferase)
- hnf1a (HNF1 homeobox A)
- lep (leptin)
- mhc2-daa (major histocompatibility complex, class II, DA alpha)
- neurog3 (neurogenin 3)
- pax6 (paired box 6)
- prdx3 (peroxiredoxin 3)
- wfs1 (Wolfram syndrome 1 (wolframin))
- XB5717875 (provisional ortholog of placenta associated 8)
